LNZ308
Homo sapiens, Harmonizome dataset CCLE Cell Line Gene Expression Profiles

Human glioblastoma cell line. (BRENDA Tissue and Enzyme Source Ontology, BTO_0004457)

Set type: cell line
Association: gene-cell line associations by differential expression of gene across cell lines
Measurement: gene expression by microarray

High expression (580):
SOX18, IL17B, SNTG2, CPZ, PTCH1, A4GALT, HMX1, IRAK4, PUS7L, MYLK2, TMPRSS5, MMP11, CARD18, ELSPBP1, ZC3H7B, APBB1, HMGXB3, STOML3, MRAS, PRXL2C, TSFM, BOK, P2RX4, MEN1, VIPR2,
ATP13A5, FAM50A, POGZ, PNPLA3, RUNX3, FASN, CA5B, CDK4, MEGF8, CEND1, EMD, MARCHF9, GPR55, C9, RASL12, NKX2-8, ADAMTS8, PI4KB, CCNJL, CASKIN2, METTL1, PGBDF, PSMD4, CYP27B1, TNNC1,
MARS1, MGAT5B, PRKAB2, ATP13A2, GLI1, PDGFRB, ECE1, PSMB4, WFDC6, DDIT3, ZNF69, LINC00029, ICMT, PSMA1, CEBPG, PPP1R3F, B4GALNT1, XPA, SYNPO, PIP4K2C, EEF1AKMT3, SRRM3, ENPP2, LARGE1, SF1,
SLC25A11, FOXS1, KLF2, SMPD1, GNRH2, COLEC12, PPARGC1B, DMRTA2, SERTAD4-AS1, ALX4, CTDNEP1, PRR18, GLTP, GNAZ, EMID1, PLCH2, AMIGO3, LOC100130987, C19orf25, ITPK1, RNF115, SOSTDC1, SH2B2, ABCG1, HUS1B,
VWA5B2, LRRN1, ENSA, LCNL1, PRR30, MRPL9, VWF, CABP5, MPZ, FAM99B, SLC12A7, KIAA2013, EVX1, CHRNE, PDLIM3, APH1A, MOV10L1, STPG4, LTO1, INKA2, MPRIP, USP22, CLCN2, GNAT1, CEBPA,
RAB34, LOC100128653, VPS16, DNAAF8, OXT, SERTAD4, ITPA, TBATA, DLEC1, SKI, SORCS3, LOC255654, UAP1L1, ADGRV1, LYNX1, UBL4A, PRNP, TXN2, TSSK6, PRDM12, TBC1D26, SCUBE3, IRGC, DOHH, PLAAT1,
SCP2, PEPD, TOMM40L, TMED8, PDE6A, TMEM65, ACADL, LOC100506446, HUNK, UROC1, UCK1, MRPL34, SNED1, P2RX7, STK25, SPACA4, RARA, SLC26A2, UBE2M, TSPO, CRCP, MUL1, PCP4L1, C11orf96, FREY1,
CIMAP1D, GFRA1, VPS72, ZNF414, AIFM1, GMEB1, RPS6KA1, PIGT, POMT2, FAM228A, CLIC5, HHIP, H4C7, FBLIM1, TEX44, SYT15, CERS2, JAG2, FRMD3, PREX1, AP3D1, NTN1, DDT, HNRNPH3, SKA1,
AGXT, KIAA0930, GPR25, NPBWR1, RAMP3, NDOR1, KRT78, AVIL, ONECUT3, MRPS12, CC2D1B, VPS9D1, AVPR1B, PCTP, BARHL1, EHD1, TSPAN16, LYZL6, MVB12B, BAZ1B, TMUB1, KGD4, RAD1, SUN2, LACTB,
PCOLCE, LMX1B, TAMALIN, LINC02878, SLC4A11, TMEM11, TFCP2L1, DRD2, XCR1, COMP, MIRLET7BHG, CLK3, UCKL1, PAQR3, PASK, FAM185A, COPB1, GPR161, PRR35, LINC00112, SAP30, STX10, RAI1, FURIN, NXNL1,
CRTC1, GPATCH3, AMZ1, PRPF18, PRSS36, CAMK2N1, BRICD5, SMG5, TMEM160, ANGPTL7, ITGA9, ZNF524, OVOL3, CHCHD2, TBCB, CCDC184, ATP5F1B, OXER1, SDHB, NSUN6, SIRAL2, BHLHE41, MYOCD, PNPLA8, RASGRP2,
PPP1R7, DUSP15, CXCR1, NDUFS7, KIF25, DAO, ACOT8, DOCK11, YWHAH, AMDHD1, GPRC5C, CLSPN, STX1B, PIMREG, COL11A1, DEPDC5, RPRM, LINGO3, SKIC2, RHBDD3, CA5A, FYB1, SPG21, ESPNL, SLC6A7,
MED9, MMD, RTEL1-TNFRSF6B, TPGS2, DSCR10, LINC00261, C2CD4B, SNX8, HS3ST5, PRRG3, ZNF536, RHOT2, MYH9, WRNIP1, PLEKHS1, PRADC1, HIPK4, MRGPRG-AS1, AQP6, SLC1A7, TNXB, CIBAR1-DT, VRTN, TGM3, ADGRG7,
PLAAT5, USB1, ZBTB7C, TWF2, TMEM94, FBXL19-AS1, MTOR, PLA2G2E, KLHL5, HTR1A, PAF1, WDR81, KRT79, CTIF, CASP16P, DGCR5, ESYT3, HDAC10, CISD1, ATG4D, MAP4K2, CCKAR, LOC653160, NCAM1, GLRB,
TRPC3, CDKN2AIP, MEX3D, KIF13B, MRPL37, PRR14L, TRBV24-1, CHRNG, NOS2, S100A6, LPL, SLC10A3, INHBB, AGRP, CNIH3, LAGE3, TPST1, TARS2, RNF151, LOC338963, MAP3K6, COL18A1, PYGM, ADIG, ABCB8,
CCL26, GFRA2, FSTL4, TRIM11, LOC286359, KIF16B, SFTPC, DNAAF9, CHAF1A, ZNF221, KIF26B, H2AZ1, NNT, SLC25A35, FBN2, CHSY1, HDGFL2, GALR3, SPTB, HSF4, TMEM190, SLC27A6, RBP4, DTX3, CELA3B,
LPA, PROS1, NLRP13, GDNF, ACIN1, TRBV7-8, GPT, LRRC45, IRX1, FGF6, C5orf46, PCDHA10, BORCS5, C10orf67, FUT2BP, ERC2, CABP2, CHTOP, GNB2, ERCC6L2-AS1, DEPP1, LOC100505835, CD163, HS3ST3A1, LOC100506585,
ZNF446, TSHZ3, SLC25A5, PTS, SOHLH1, IMPG1, FOXF1, FGF19, PAGE5, TCHP, ABCF3, HTT, BORCS6, FASTK, NDST3, SENP3, PPARGC1A, MBD3, UPF1, SPATA25, EXOC3L1, TPSD1, PROKR2, TMEM175, CDC42EP4,
HS3ST3B1, MYBL2, CLUH, ADH4, TMEM51, ZNF707, FAM3A, MYOM1, BAHD1, TPSG1, MMP15, TMEM100, UBE2J2, ADGRB1, VWA7, SPP2, RBM17, LOC100128993, C9orf163, KRTAP4-5, ABLIM3, GZMK, PRM2, ERC2-IT1, CCDC40,
ZCCHC14, CHTF18, XKRX, NUDT14, UQCR10, OPN4, FGFBP2, MAST2, FFAR1, ACER1, TPO, CPNE6, CEMP1, HAO2, MIR497HG, ZDHHC14, MYL11, TAF12, UBE2C, PSPN, TSPAN31, COL15A1, MPPED1, COX8A, NTNG2,
ABTB2, SLC51B, CYC1, KIF1B, PRR5L, YJU2B, RGS19, BMP7, TEX22, KRT17, NKX2-2, TMCC2, RBX1, CEP89, LINC00312, GUCD1, RP9P, TBC1D25, PIAS4, SLC16A8, FRMD1, SOST, ASPDH, RNF4, PEF1,
GLIS2, CHD1L, CASQ2, TRIM7, NCOA5, RDH8, ZNF687, UCP1, MFSD2A, CYB561D1, ZCCHC13, MAP7D1, ALPL, PLB1, PODNL1, CTDSPL, NEUROG1, RAB28, GPSM1, ANOS1, KIAA1614, TAGLN2, LPIN2, RGS12, FOXF2,
SLC6A18, DIO2, ZSWIM8, GP9, SSPN, KCNK13, ANKRD52, RSPO1, ANKRD24, RNF187, FAM32A, CHADL, TNPO3, CNN2, SOX3, CERK, IQCF1, GAS2L2, HHLA1, CLC, MFN2, LZTS1, LOC100288123, NFAM1, CEP85,
ARSF, LAMP2, FBLN1, MGC2889, C16orf86

Low expression (320):
THUMPD1, ZCRB1, RAET1E, PAXX, ATG13, ZDHHC11, LRRC31, R3HDM2, SIMC1, CDR2, STMN4, AAR2, SNHG11, POLR3E, FAM117A, METTL9, PPHLN1, SDHC, ABI3BP, KRT82, GDE1, CAPSL, SEC14L5, UBE2E2, ADIPOR1,
CCDC6, DCTN2, TCN1, KRT6B, SNUPN, SLC20A2, DNAJC28, VPS52, SFTA3, CFHR5, CCDC89, GALNT10, CFAP68, STAG3, NMBR, VRK2, RPL31, DLGAP4, ZBTB11, GAB3, METTL21EP, RAB11FIP1, ITIH2, LIPJ, TMEM185B,
CCL28, YAF2, MS4A3, L3MBTL1, RBL2, SLCO5A1, SACS-AS1, ANAPC13, TRAV39, CYP19A1, PHF20, DEFA5, RNF149, CXCL6, ZSWIM2, SEMA4D, RLIG1, MMP12, PLN, TIPARP-AS1, TCEAL7, GCFC2, BLNK, TSBP1, GOLGA7B,
IQCH, GKN2, MOSMO, MFAP5, MYNN, CPEB3, PRKCZ, CLP1, NCOA2, PEX12, ARHGEF3, LYRM1, ZNF263, KIF21A, SERP1, C17orf67, DPPA4, CD1A, MBD6, HSD17B12, ATE1, LATS1, SLC24A1, PMS2P1, GRHL3,
PTGER2, GTF3C4, LOC100506388, MEP1B, CCNT1, ALDH9A1, MAP3K5, CORO2B, LOC400099, PVT1, LRRC39, RIOX1, MNX1, ZNF587B, NYNRIN, GART, SRFBP1, IFNA21, ANKRD46, PTGER3, FOXR2, FRRS1L, LINC01148, BPIFB6, LINC00486,
SLC3A1, CDV3, LINC00317, ZSCAN32, DCAF12L2, ZNF552, VXN, GXYLT1, FAM131A, C1orf220, MS4A1, PNPLA1, LRRC63, ZNF385A, MAML3, UBC, MTMR8, GUSBP1, PGBD3, CAPN5, YTHDF3, MED19, ROCK2, NSMCE1, KCNA3,
FBXO15, ENTPD5, STAT4, BRAF, FCRLB, EEF2K, ZFP69, GALC, MRPL45, GORASP2, SHISA3, B4GALT6, PTGR2, NOB1, UQCC6, EDC3, LOC100130264, SEMA4F, CMIP, CFAP57, OMG, ZNF652, PPP4R3C, NOP14-AS1, DSN1,
FGF12, GGACT, ZBTB26, LOC100507250, LOC100272217, H2AC16, MPEG1, RALGPS2, MYH10, LOC100652770, LCOR, RCCD1, CCDC59, REPS1, MACROD2, UBE2NL, IFT27, EYS, KRTAP4-1, SACK1B, EBAG9, ALG8, CRTAM, IL17RD, GNAL,
ZNF513, ELOVL2, FBXL20, EML2, MAGEB6, LOC100507468, OR5P2, KCNJ2-AS1, UBAC2-AS1, FGFBP3, CCDC178, GPATCH2L, RNF17, ADA, CYP3A5, UTP25, RBM4, MAP3K14, ATP11A, TRAPPC1, LINC00520, FBXO22, ATP23, DIO1, CDKL1,
FAM50B, CCDC85C, GDAP1, ACSL6, POFUT3, TUBB1, PTPMT1, CGA, RNF32, FABP1, MAST4, DCTN4, RFPL1, RPL38, OSBP, CCDC196, DPY30, VPS13B, TRIM13, RMP64, LINC02901, INTS6-AS1, PMF1, NIPSNAP3B, TBC1D15,
C11orf65, KPNA1, ARX, COL1A2, ZNF33B, SENP1, PMCHL1, BBLN, RGN, KMT5B, VPS33A, USP10, BCO1, FAM241B, EBP, OR2J2, OR5E1P, FAM234B, PYHIN1, TAS2R40, DENND1B, LRRN3, MAEL, LOC100130219, SLU7,
ZKSCAN8, SYNE3, NXPE4, EGFEM1P, ARHGEF5, VAMP4, TRMT112, CNOT2, PKD2L2, STMN3, PBDC1, NPY5R, TRAV36DV7, PRMT9, DLX2, PCA3, CSN1S2AP, ATP7B, C5orf58, TTI1, IGSF11, RAVER2, LOC100130964, ADGRB3, GATC,
ASGR1, LOC113230, SP1, SGPP2, SLC6A16, DBIL5P2, C11orf87, RPS3, SRPRA, CYP7A1, LOC100506895, RPE65, MPP7, FYTTD1, H2BC7, USP30, TYW5, PLAGL2, PABPC1L, RITA1
